# RNA polymerase II core binding (GO:0000993)

Organism: Drosophila melanogaster
Source: FlyEnrichr library GO Molecular Function 2018
Set type: genes annotated to a Gene Ontology molecular function

Genes (13):
atms, CG12674, CG40228, CG6220, CG9899, Ctr9, Elp4, hyx, Pcf11, RecQ5, spt4, Spt5, TfIIEalpha
